Organism: Homo sapiens
Source: miEAA, NPInter precursor

microRNAs (2):
- hsa-mir-181c
- hsa-mir-181d

microRNA set: SSBP2
